coronary artery anomaly
Homo sapiens, Harmonizome dataset DISEASES Text-mining Gene-Disease Association Evidence Scores

Set type: disease
Association: gene-disease associations from automated text-mining of biomedical literature
Measurement: association by text-mining

Genes (10):
- GGT2P (gamma-glutamyltransferase 2, pseudogene)
- TNNI3 (troponin I3, cardiac type)
- GGT1 (gamma-glutamyltransferase 1)
- F5 (coagulation factor V)
- GPX5 (glutathione peroxidase 5)
- GPX4 (glutathione peroxidase 4)
- GPX1 (glutathione peroxidase 1)
- F3 (coagulation factor III, tissue factor)
- F2 (coagulation factor II, thrombin)
- SOD2 (superoxide dismutase 2)
